Set: PMC5368685 F2
Species: Homo sapiens
Database: Enrichr library PFOCR Pathways 2023
Study: PMC5368685
Set type: genes read from a pathway figure of a published paper
Resource: https://pfocr.wikipathways.org/

Genes (9):
MYD88, TLR6, PIGQ, TLR9, GPI, TLR1, TLR7, TLR4, TLR2
